Organism: Drosophila melanogaster
Source: Gene Ontology annotations
Aspect: biological process
Evidence codes: IBA biological aspect of ancestor; IEA electronic annotation; IMP mutant phenotype

Genes annotated directly (2):
- Rift: involved in, IMP PMID:29053833; IEA; IBA
- w (white): involved in, IMP PMID:117796

GO term: riboflavin transport
The directed movement of riboflavin into, out of or within a cell, or between cells, by means of some agent such as a transporter or pore. Riboflavin (vitamin B2) is a water-soluble B-complex vitamin, converted in the cell to FMN and FAD, cofactors required for the function of flavoproteins.
Identifier: GO:0032218
Parent terms: is a vitamin transport; is a nitrogen compound transport
